# AtrioventricularNode

Organism: Homo sapiens
Source: Enrichr library Human Gene Atlas
Set type: genes expressed above or below average in a tissue or tissue sample
Resource: http://biogps.org/downloads/

Genes (266):
OR11L1, GGTLC2, WWC2-AS2, C5orf24, STAB2, GPATCH4, MGC11141, MROH2B, LIG1, TMEM44, ADAM28, OSBPL8, HOMER1, POL1_HUMAN, UBE3D, SUGCT, OR5AK2, LRRC1, CSMD1, LONRF1, SYDE1, TBXA2R, SKA2, HMCN1, ZNF154,
ZNF17, EPO, ZNF468, CAST, LRRC7, CLNK, LOC342892, TRIM43, KRTAP20-2, AK7, PRSS48, PIWIL4, ALDH1B1, DCDC2, SLC10A6, ATP8B4, PRO0753, KIAA0509, PHF20L1, BRMS1L, ANO5, IGHA1, ADGRV1, HECTD1, MAP10,
CHD6, CES5A, TBCCD1, NRAP, ARGFX, P2RY13, DYNC2H1, DIAPH2-AS1, ZNF287, METTL14, DNAH17, LOC390927, TSLP, EPHA6, TMPRSS11F, PAX7, SIK1, LOC285429, SREK1IP1, TCTN2, GRPEL2, KIAA1328, RP11-367C11.1, RCOR2, CD164L2,
TRIM13, LOC442319, RXFP2, DCHS2, DMRT2, KIAA0825, KLK14, UBR2, CBLN4, OR1G1, GRK2, MBD6, ZNF605, ZDHHC12, CCER1, SH3GL3, EMID1, ZNF607, DENND2A, MAP2K7, LARP1B, AIFM2, ZNF577, ZNF594, TENM4,
PTPRQ, ZNF546, SP3, PNPLA3, SCUBE3, MRPS18C, LRMDA, TPMT, EPB41L5, SNX25, ZNF770, IL36B, OR5K1, SPAM1, RIMBP2, CNTN4, SHANK3, WDR31, NINL, AFG2A, PTPRE, PHACTR1, CA7, FAT4, ATP5MF,
SACK1B, DCPH1, PKHD1L1, CYP2B6, TCEAL6, NUP188, ZNF485, BRWD3, CPNE8, PIKFYVE, TRAFD1, BROX, FLJ36208, DAPK2, POTEA, IGKC, STK32B, GOLT1A, FRAS1, HHAT, USP6NL, FSTL5, SERPINB8, SYT10, ADGRF4,
PCDHGB6, DNAAF1, ABCA5, ANKRD45, RHEB, RBBP8NL, RGS7, ZFP28, PER3, IL31RA, NAT16, NUDCD1, GRAMD2A, PLEKHG3, VEPH1, LOC387601, HERC4, RSPH4A, DHX40, DNAH7, CAMK2N2, PIAS2, CYP4F30P, KCTD9, LOC730101,
ZNF721, RP1-14N1.3, ANKRD52, DPY19L4, TIGD4, GNA14, C2CD3, CAPS2, ERGIC1, OR8J3, ZNF771, SUDS3, MCM3AP, CYP2C9, CNTRL, INE1, DACH2, KIRREL1, WDR49, MIB1, GSTA3, CCDC186, CAGE1, LOC389768, NEU3,
GDA, TIGD7, LOC646803, OR1B1, TGFB1, PRO1737, FBXL18, FMN1, PRO0767, ITPRID2, LOC728142, SLCO6A1, ESYT3, FLJ14641, LMBRD2, CD109, LOC344065, RHOB, OR13C9, OR7D4, GPR78, MTCL1, TLCD5, COL24A1, RPL29,
ARB2A, ZNF816, TANC2, ZNF385B, KRTAP3-2, CLTA, PRKG1, AFG1L, PATE1, HCP1, CSMD3, POLR3B, LOC440786, PA2G4, HCG2P7, KRTAP3-3, CDK12, SLC38A11, FBLN7, LRRC37B, ATP10B, OR4X2, GLI1, CDC5L, NXNL1,
ADAMTS18, MYO5B, LOC255649, WDR64, EFCAB13, ZFP69, ZDBF2, PLPPR5, LOC342443, MRPL50, GNAQ, OTUD4, OR2M7, ULK4, NOL4L, LOC90826
